glycine biosynthetic process
Rattus norvegicus, Gene Ontology annotations

The chemical reactions and pathways resulting in the formation of glycine, aminoethanoic acid.

Identifier: GO:0006545
Synonyms: glycine anabolism; glycine biosynthesis; glycine formation; glycine synthesis
Parent terms: is a glycine metabolic process; is a serine family amino acid biosynthetic process; is a proteinogenic amino acid biosynthetic process
Aspect: biological process
Evidence codes: IBA biological aspect of ancestor; IDA direct assay; IEA electronic annotation; ISO sequence orthology

Genes annotated directly (6):
- Agxt (alanine--glyoxylate aminotransferase): involved in, IDA PMID:12383475; IBA; ISO
- Shmt2 (serine hydroxymethyltransferase 2): involved in, IDA PMID:3110140; IEA; ISO
- Sardh (sarcosine dehydrogenase): involved in, IDA PMID:2417560
- Shmt1 (serine hydroxymethyltransferase 1): involved in, IDA PMID:3110140; IEA
- Hao1 (hydroxyacid oxidase 1): involved in, IEA
- Agxt2 (alanine-glyoxylate aminotransferase 2): involved in, IEA; ISO
